Organism: Schizosaccharomyces pombe
Source: PomBase single-locus phenotype annotations

Genes whose perturbation gives this phenotype (1):
- css1 (inositol phosphosphingolipid phospholipase C Css1): css1(332-424) (partial_amino_acid_deletion, Not assayed or wild type, microscopy) PMID:11514435; css1deltaCp (partial_amino_acid_deletion, Not assayed or wild type, microscopy) PMID:11514435

Phenotype: abolished protein localization to membrane during vegetative growth
A cell phenotype observed in the vegetative growth phase of the life cycle in which the localization of a protein to one or more membranes does not occur.
Identifier: FYPO:0005757
Synonyms: abolished protein localisation to membrane during vegetative growth; protein localization to membrane abolished during vegetative growth
Parent terms: is a abolished protein localization during vegetative growth
